Organism: Homo sapiens
Source: Human Phenotype Ontology gene annotations

Genes with this phenotype in their diseases (5):
- EFEMP2 (EGF-like fibulin extracellular matrix protein 2): Autosomal recessive cutis laxa type 1 (ORPHA:90349, occasional)
- ELN (elastin): Autosomal dominant cutis laxa (ORPHA:90348, occasional)
- ALDH18A1 (aldehyde dehydrogenase 18 family member A1): Autosomal dominant cutis laxa (ORPHA:90348, occasional)
- FBLN5 (fibulin 5): Autosomal dominant cutis laxa (ORPHA:90348, occasional); Autosomal recessive cutis laxa type 1 (ORPHA:90349, occasional)
- LTBP1 (latent transforming growth factor beta binding protein 1): Autosomal recessive cutis laxa type 1 (ORPHA:90349, occasional)

Phenotype: Small bowel diverticula
Identifier: HP:0002256
Parent terms: is a Abnormal small intestine morphology; is a Bowel diverticulosis
